# hydrogen ion transmembrane transporter activity (GO:0015078)

Organism: Saccharomyces cerevisiae
Source: YeastEnrichr library GO Molecular Function 2018
Set type: genes annotated to a Gene Ontology molecular function

Genes (49):
- ATP1 (F1F0 ATP synthase subunit alpha)
- ATP14 (F1F0 ATP synthase subunit h)
- ATP15 (F1F0 ATP synthase subunit epsilon)
- ATP16 (F1F0 ATP synthase subunit delta)
- ATP17 (F1F0 ATP synthase subunit f)
- ATP18 (F1F0 ATP synthase subunit i)
- ATP19 (F1F0 ATP synthase subunit k)
- ATP2 (F1F0 ATP synthase subunit beta)
- ATP20 (F1F0 ATP synthase subunit g)
- ATP3 (F1F0 ATP synthase subunit gamma)
- ATP4 (F1F0 ATP synthase subunit 4)
- ATP5 (F1F0 ATP synthase subunit 5)
- ATP6 (F1F0 ATP synthase subunit a)
- ATP7 (F1F0 ATP synthase subunit d)
- ATP8 (F1F0 ATP synthase subunit 8)
- COB (cytochrome b)
- COR1 (ubiquinol--cytochrome-c reductase subunit COR1)
- ENA1 (Na(+)/Li(+)-exporting P-type ATPase ENA1)
- ENA2 (Na(+)-exporting P-type ATPase ENA2)
- ENA5 (putative Na(+)-exporting P-type ATPase ENA5)
- GEF1 (Gef1p)
- GEX1 (glutathione exchanger)
- GEX2 (glutathione exchanger)
- OLI1 (F0 ATP synthase subunit c)
- PMA1 (H(+)-exporting P2-type ATPase PMA1)
- PMA2 (H(+)-exporting P2-type ATPase PMA2)
- PMR1 (Ca(2+)/Mn(2+)-transporting P-type ATPase PMR1)
- QCR10 (ubiquinol--cytochrome-c reductase subunit 10)
- QCR2 (ubiquinol--cytochrome-c reductase subunit 2)
- QCR6 (ubiquinol--cytochrome-c reductase subunit 6)
- QCR7 (ubiquinol--cytochrome-c reductase subunit 7)
- QCR8 (ubiquinol--cytochrome-c reductase subunit 8)
- QCR9 (ubiquinol--cytochrome-c reductase subunit 9)
- RIP1 (ubiquinol--cytochrome-c reductase catalytic subunit RIP1)
- STV1 (H(+)-transporting V0 sector ATPase subunit a)
- TIM11 (F1F0 ATP synthase subunit e)
- VMA1 (H(+)-transporting V1 sector ATPase subunit A)
- VMA10 (H(+)-transporting V1 sector ATPase subunit G)
- VMA11 (H(+)-transporting V0 sector ATPase subunit c')
- VMA13 (H(+)-transporting V1 sector ATPase subunit H)
- VMA16 (H(+)-transporting V0 sector ATPase subunit c'')
- VMA2 (H(+)-transporting V1 sector ATPase subunit B)
- VMA3 (H(+)-transporting V0 sector ATPase subunit c)
- VMA4 (H(+)-transporting V1 sector ATPase subunit E)
- VMA5 (H(+)-transporting V1 sector ATPase subunit C)
- VMA6 (H(+)-transporting V0 sector ATPase subunit d)
- VMA7 (H(+)-transporting V1 sector ATPase subunit F)
- VMA8 (H(+)-transporting V1 sector ATPase subunit D)
- VPH1 (H(+)-transporting V0 sector ATPase subunit a)
